MYRF (myelin regulatory factor)
Homo sapiens, ChEA3 tissue library, fibroblast

Content: genes co-expressed with the factor in samples of this tissue

Co-expressed genes (300):
DYSF, SYNPO, COL4A4, COL4A3, ALDH1A2, C5orf46, TMC3, PCDH10, CD244, NPPB, MLC1, COL4A1, TRAV39, COL4A2, KRT7, MYH10, GATA5, UBE2U, CACNA2D1, CSF2RB, CFH, AL590763.16, CD200, TMEM151A, THBS3,
ANKRD6, CMAHP, EDIL3, LRRN4, TLR4, BMP6, TSPAN8, RP11-415I12.2, MYH13, SULT1E1, CCDC80, BHLHE41, OR51B5, SORBS2, CCDC190, STK38L, ADAMTS12, TXNDC5, GATA6, BGN, ADAMTS10, HAPLN1, ARAP2, SRGN, SORT1,
EXTL1, EPDR1, SLC25A23, FOXS1, SFRP4, LLNLF-191C12.1, MEGF6, TBX20, CDKN2B, SH3RF2, RGS5, KCNK13, ARSB, GATA4, DAPK1, C22orf23, RGS4, CCNYL1, PNMA2, DACT1, DPYSL3, GDF6, AC006987.5, DMD, PLXNB3,
CDH10, MICAL2, KRT18, CCDC42, MAP3K7CL, PABPC1L, CNN1, TGFB2, ATP13A2, STARD5, U82695.9, ORMDL3, P2RX1, USP35, SLC7A4, NUAK1, MAMDC2, SLC22A23, ATP10D, RUSC2, CDH2, DDR1, ZNF117, DRC11, NCKAP5L,
PLOD2, KSR1, FBLIM1, PKP2, FZD4, ATP7B, ITGAV, ELAPOR2, RP11-107P7.6, RP4-803A2.2, MEST, MMP15, APLP1, CTD-3018O17.5, TMEM178B, OR4C5, GALNT1, ITGA3, CYB5R1, FAAH2, RP11-178C3.6, CHCHD4P4, TAGLN, SEL1L3, GPT2,
AFAP1, PPFIA1, RP11-524O24.2, OR8T1P, RPL37P25, PLXDC2, LIMK2, PTPRF, CARD11, MFAP3L, NDST1, GALNT2, MATN2, STXBP2, PADI1, BAMBI, HPS5, AGER, MLXIP, LRGUK, RXFP1, CPA4, ADAMTS3, POFUT2, RP11-40C6.2,
ENC1, ALG1L10P, EFEMP1, PIEZO2, MGARP, GALNT10, SPOCK1, TNFRSF10B, SULT1D1P, PRAG1, CH17-8C20.4, HTR2A, KRT8P23, POLH, PDE10A, ATOSB, RP11-561N12.6, PVR, PACS1, POLG, BMX, RGS7BP, ARL4AP2, BNC1, AC140076.1,
RP11-262M14.2, UNC13B, UBE2H, KB-1269D1.8, RP11-210N13.1, PLSCR4, AGRN, IFFO2, NECTIN2, ITIH3, CAVIN2, PLOD1, SSUH2, MYO18B, PDLIM3, CDH11, RP4-809F18.1, MEX3B, ITGA11, EPHA2, CLSTN1, SEPTIN4, CDH8, ZBTB9, TAB3,
HMCN1, LCN1, IBSP, ITLN1, LGMN, LRP5, MFAP5, OR52V1P, PALLD, RP11-668G10.2, UPK3B, HHIP, TINAGL1, SLCO6A1, AL589743.1, PPME1, ALAD, DAG1, FBP2, ITLN2, EMB, PCDHGA4, KIAA0319L, DOK3, MKNK1,
DVL3, AVEN, ANOS1, LPCAT2, CUX1, ARHGEF16, FAM3C2P, ATP2C1, ABCC5, REP15, ZNF211, GRB10, ATF5, DLGAP1, RP11-367H5.8, MICAL3, MGAT4B, CTIF, GPR143, TUT7, TPM1, CEP162, NLRP1, CACNG6, APBB2,
CTAGE1, RP11-561N12.5, DLG1, CH507-42P11.8, SMTNL2, AL355480.4, FAM110C, GTF2IRD1P1, YPEL2, ADCYAP1, LTBP2, AQP5, MXRA7, SLC4A2, SLPI, ADCY6, RP1-99E18.2, ALDH1B1, SORBS1, SEZ6L2, MYH9, MED25, DACT2, ARVCF, HEG1,
FAM219A, ADAMTS7, PKHD1L1, CDH5, CFAP144P1, ABCA8, PANX2, CDC42EP1, PTPRQ, OR7E28P, LOXL3, ITGA7, NOMO2, LENG8, ZMIZ2, SPARC, BOK, HYOU1, AMZ2P2, KCNC3, PPP3CC, SEPTIN1, FSTL3, DOK4, EPHA5
